# GOBP_GLUTATHIONE_CATABOLIC_PROCESS

Organism: Homo sapiens
Source: MSigDB 2026.2.Hs, GO biological process

glutathione catabolic process

Members (13):
- CHAC1 (ChaC glutathione specific gamma-glutamylcyclotransferase 1)
- CHAC2 (ChaC glutathione specific gamma-glutamylcyclotransferase 2)
- CNDP2 (carnosine dipeptidase 2)
- DPEP1 (dipeptidase 1)
- GGT1 (gamma-glutamyltransferase 1)
- GGT2P (gamma-glutamyltransferase 2, pseudogene)
- GGT3P (gamma-glutamyltransferase 3 pseudogene)
- GGT5 (gamma-glutamyltransferase 5)
- GGT7 (gamma-glutamyltransferase 7)
- GGTLC1 (gamma-glutamyltransferase light chain 1)
- GGTLC2 (gamma-glutamyltransferase light chain 2)
- GGTLC3 (gamma-glutamyltransferase light chain family member 3)
- OPLAH (5-oxoprolinase, ATP-hydrolysing)

Exact source: GO:0006751
